Alkaptonuria ORPHA:56
Homo sapiens, Enrichr library Orphanet Augmented 2021

Set type: genes associated with a disease
Resource: http://www.orphadata.org/

Genes (101):
- HNF1B (HNF1 homeobox B)
- ADH6 (alcohol dehydrogenase 6 (class V))
- HMGCS2 (3-hydroxy-3-methylglutaryl-CoA synthase 2)
- AGXT2 (alanine--glyoxylate aminotransferase 2)
- ALB (albumin)
- PRODH2 (proline dehydrogenase 2)
- AKR1C4 (aldo-keto reductase family 1 member C4)
- TM4SF4 (transmembrane 4 L six family member 4)
- HGD (homogentisate 1,2-dioxygenase)
- GLOD5 (glyoxalase domain containing 5)
- PDZK1IP1 (PDZK1 interacting protein 1)
- PBLD (phenazine biosynthesis like protein domain containing)
- UGT1A3 (UDP glucuronosyltransferase family 1 member A3)
- UGT2B7 (UDP glucuronosyltransferase family 2 member B7)
- FGB (fibrinogen beta chain)
- MIA2 (MIA SH3 domain ER export factor 2)
- F2 (coagulation factor II, thrombin)
- AFM (afamin)
- NR0B2 (nuclear receptor subfamily 0 group B member 2)
- LRRC31 (leucine rich repeat containing 31)
- HNF1A (HNF1 homeobox A)
- NAT8B (N-acetyltransferase 8B (putative, gene/pseudogene))
- FABP1 (fatty acid binding protein 1)
- CLRN3 (clarin 3)
- ABCC6 (ATP binding cassette subfamily C member 6)
- GPX2 (glutathione peroxidase 2)
- PROC (protein C, inactivator of coagulation factors Va and VIIIa)
- GSTA1 (glutathione S-transferase alpha 1)
- VIL1 (villin 1)
- EPS8L3 (EPS8 signaling adaptor L3)
- HABP2 (hyaluronan binding protein 2)
- ORM1 (orosomucoid 1)
- ENTPD5 (ectonucleoside triphosphate diphosphohydrolase 5)
- SGK2 (serum/glucocorticoid regulated kinase 2)
- AMBP (alpha-1-microglobulin/bikunin precursor)
- UGT2B10 (UDP glucuronosyltransferase family 2 member B10)
- NR1H4 (nuclear receptor subfamily 1 group H member 4)
- C4BPA (complement component 4 binding protein alpha)
- FGL1 (fibrinogen like 1)
- SLC17A3 (solute carrier family 17 member 3)
- HNF4A (hepatocyte nuclear factor 4 alpha)
- UGT2B15 (UDP glucuronosyltransferase family 2 member B15)
- TMEM45B (transmembrane protein 45B)
- GSTA2 (glutathione S-transferase alpha 2)
- MTND4P20 (MT-ND4 pseudogene 20)
- SERPINC1 (serpin family C member 1)
- SLC39A5 (solute carrier family 39 member 5)
- F11 (coagulation factor XI)
- PLA2G12B (phospholipase A2 group XIIB)
- APOA5 (apolipoprotein A5)
- UGT1A9 (UDP glucuronosyltransferase family 1 member A9)
- SERPINA1 (serpin family A member 1)
- APOH (apolipoprotein H)
- FGG (fibrinogen gamma chain)
- SLC17A1 (solute carrier family 17 member 1)
- ORM2 (orosomucoid 2)
- SLC2A2 (solute carrier family 2 member 2)
- ABCG8 (ATP binding cassette subfamily G member 8)
- ITIH2 (inter-alpha-trypsin inhibitor heavy chain 2)
- CYP4F2 (cytochrome P450 family 4 subfamily F member 2)
- FMO5 (flavin containing dimethylaniline monoxygenase 5)
- ERLN (endoregulin)
- ALDOB (aldolase, fructose-bisphosphate B)
- SERPINA6 (serpin family A member 6)
- APOC3 (apolipoprotein C3)
- F5 (coagulation factor V)
- GJB1 (gap junction protein beta 1)
- A1CF (APOBEC1 complementation factor)
- FGA (fibrinogen alpha chain)
- ABCC6P1 (ATP binding cassette subfamily C member 6 pseudogene 1)
- GOLT1A (golgi transport 1A)
- DDC (dopa decarboxylase)
- C8B (complement C8 beta chain)
- SLC17A2 (solute carrier family 17 member 2)
- CCL15 (C-C motif chemokine ligand 15)
- CYP4F3 (cytochrome P450 family 4 subfamily F member 3)
- GBA3 (glucosylceramidase beta 3 (gene/pseudogene))
- UGT2B11 (UDP glucuronosyltransferase family 2 member B11)
- SERPINF2 (serpin family F member 2)
- TRIM15 (tripartite motif containing 15)
- ASGR2 (asialoglycoprotein receptor 2)
- KNG1 (kininogen 1)
- LIPC (lipase C, hepatic type)
- UGT2A3 (UDP glucuronosyltransferase family 2 member A3)
- UGT2B27P (UDP glucuronosyltransferase family 2 member B27, pseudogene)
- SERPINA7 (serpin family A member 7)
- NR1I2 (nuclear receptor subfamily 1 group I member 2)
- UGT2B4 (UDP glucuronosyltransferase family 2 member B4)
- OTC (ornithine transcarbamylase)
- TRIM10 (tripartite motif containing 10)
- MOGAT2 (monoacylglycerol O-acyltransferase 2)
- SLC17A4 (solute carrier family 17 member 4)
- VNN1 (vanin 1)
- C8A (complement C8 alpha chain)
- SERPINA11 (serpin family A member 11)
- F13B (coagulation factor XIII B chain)
- OIT3 (oncoprotein induced transcript 3)
- TM4SF5 (transmembrane 4 L six family member 5)
- NAT8 (N-acetyltransferase 8 (putative))
- GC (GC vitamin D binding protein)
- SERPINA4 (serpin family A member 4)
